Organism: Xenopus laevis
Source: Gene Ontology annotations
Aspect: biological process
Evidence codes: ISS sequence or structural similarity

Genes annotated directly (1):
- shfl.L (shiftless antiviral inhibitor of ribosomal frameshifting L homeolog): acts upstream of or within, ISS

GO term: negative regulation of translational frameshifting
Any process that stops, prevents or reduces the frequency, rate or extent of translational frameshifting.
Identifier: GO:2001125
Parent terms: is a negative regulation of translational elongation; is a regulation of translational frameshifting
Regulates: negatively regulates translational frameshifting
